microRNA: cfa-miR-16
Species: Canis lupus familiaris
Database: miRDB v6.0
Method: targets predicted by MirTarget, scored from 50 to 100; a score above 80 is most likely real

Predicted targets, score 80 to 90 (104):
- WNT7A (Wnt family member 7A)
- ARHGAP12 (Rho GTPase activating protein 12)
- SLC13A3 (solute carrier family 13 member 3)
- CNOT6L (CCR4-NOT transcription complex subunit 6 like)
- AKAP17B (A-kinase anchoring protein 17B)
- AWAT1 (acyl-CoA wax alcohol acyltransferase 1)
- ST8SIA3 (ST8 alpha-N-acetyl-neuraminide alpha-2,8-sialyltransferase 3)
- LOC491890 (diphosphoinositol polyphosphate phosphohydrolase 3-beta)
- GRM7 (glutamate metabotropic receptor 7)
- COL12A1 (collagen type XII alpha 1 chain)
- LOC102156157 (zinc finger protein 660-like)
- EPHA7 (EPH receptor A7)
- NEK10 (NIMA related kinase 10)
- IL31RA (interleukin 31 receptor A)
- MDN1 (midasin AAA ATPase 1)
- SGK1 (serum/glucocorticoid regulated kinase 1)
- PLEKHA5 (pleckstrin homology domain containing A5)
- TLK1 (tousled like kinase 1)
- SEH1L (SEH1 like nucleoporin)
- CASQ2 (calsequestrin 2)
- XKR8 (XK related 8)
- ELL (elongation factor for RNA polymerase II)
- CYP4A38 (cytochrome P450 4A38)
- SKI (SKI proto-oncogene)
- ZNF367 (zinc finger protein 367)
- ATXN1L (ataxin 1 like)
- NBEAL1 (neurobeachin like 1)
- TRUB1 (TruB pseudouridine synthase family member 1)
- SLC10A6 (solute carrier family 10 member 6)
- CDCA4 (cell division cycle associated 4)
- CYP4A37 (cytochrome P450 4A37)
- CUL2 (cullin 2)
- MAP2K1 (mitogen-activated protein kinase kinase 1)
- LRRN3 (leucine rich repeat neuronal 3)
- DESI1 (desumoylating isopeptidase 1)
- G2E3 (G2/M-phase specific E3 ubiquitin protein ligase)
- PDZD8 (PDZ domain containing 8)
- NFE2L1 (NFE2 like bZIP transcription factor 1)
- RFX3 (regulatory factor X3)
- MED26 (mediator complex subunit 26)
- MAP7 (microtubule associated protein 7)
- SLC25A37 (solute carrier family 25 member 37)
- CREBRF (CREB3 regulatory factor)
- STEAP3 (STEAP3 metalloreductase)
- LRP6 (LDL receptor related protein 6)
- ATP7A (ATPase copper transporting alpha)
- UBFD1 (ubiquitin family domain containing 1)
- STXBP5 (syntaxin binding protein 5)
- ACTR2 (actin related protein 2)
- SLIT2 (slit guidance ligand 2)
- MYBL1 (MYB proto-oncogene like 1)
- ACSL4 (acyl-CoA synthetase long chain family member 4)
- SETD3 (SET domain containing 3, actin N3(tau)-histidine methyltransferase)
- TRIM59 (tripartite motif containing 59)
- DNAJB4 (DnaJ heat shock protein family (Hsp40) member B4)
- PPP2R5C (protein phosphatase 2 regulatory subunit B'gamma)
- ATG14 (autophagy related 14)
- YWHAH (tyrosine 3-monooxygenase/tryptophan 5-monooxygenase activation protein eta)
- NRBP1 (nuclear receptor binding protein 1)
- SYT4 (synaptotagmin 4)
- RBM6 (RNA binding motif protein 6)
- CCND2 (cyclin D2)
- ARHGAP19 (Rho GTPase activating protein 19)
- CAPZA2 (capping actin protein of muscle Z-line subunit alpha 2)
- SEL1L3 (SEL1L family member 3)
- ISLR (immunoglobulin superfamily containing leucine rich repeat)
- BTLA (B and T lymphocyte associated)
- TMEM245 (transmembrane protein 245)
- IKBKB (inhibitor of nuclear factor kappa B kinase subunit beta)
- ZBTB39 (zinc finger and BTB domain containing 39)
- PIK3R1 (phosphoinositide-3-kinase regulatory subunit 1)
- FNTA (farnesyltransferase, CAAX box, subunit alpha)
- TMEM74B (transmembrane protein 74B)
- ARIH1 (ariadne RBR E3 ubiquitin protein ligase 1)
- LUZP1 (leucine zipper protein 1)
- PPM1E (protein phosphatase, Mg2+/Mn2+ dependent 1E)
- ADGRL1 (adhesion G protein-coupled receptor L1)
- ATF6 (activating transcription factor 6)
- PPP1R2 (protein phosphatase 1 regulatory inhibitor subunit 2)
- RNF144B (ring finger protein 144B)
- VAPB (VAMP associated protein B and C)
- RBBP6 (RB binding protein 6, ubiquitin ligase)
- POLR3F (RNA polymerase III subunit F)
- GPATCH8 (G-patch domain containing 8)
- LOC102153191 (membrane-spanning 4-domains subfamily A member 4A-like)
- PIKFYVE (phosphoinositide kinase, FYVE-type zinc finger containing)
- PAFAH1B1 (platelet activating factor acetylhydrolase 1b regulatory subunit 1)
- RAB9A (RAB9A, member RAS oncogene family)
- PKDCC (protein kinase domain containing, cytoplasmic)
- CAPN6 (calpain 6)
- SLC36A1 (solute carrier family 36 member 1)
- AMOTL1 (angiomotin like 1)
- PELI3 (pellino E3 ubiquitin protein ligase family member 3)
- SIPA1L2 (signal induced proliferation associated 1 like 2)
- GABARAPL1 (GABA type A receptor associated protein like 1)
- WIPI2 (WD repeat domain, phosphoinositide interacting 2)
- SON (SON DNA and RNA binding protein)
- ARPIN (actin related protein 2/3 complex inhibitor)
- KIF21A (kinesin family member 21A)
- MYT1L (myelin transcription factor 1 like)
- SLC20A2 (solute carrier family 20 member 2)
- FBXO21 (F-box protein 21)
- HSPE1 (heat shock 10kDa protein 1 (chaperonin 10))
- FBXW7 (F-box and WD repeat domain containing 7)

Predicted targets, score 90 to 100 (46):
- C10H2orf42 (chromosome 10 C2orf42 homolog)
- BTRC (beta-transducin repeat containing E3 ubiquitin protein ligase)
- NAPG (NSF attachment protein gamma)
- MYLK (myosin light chain kinase)
- XPO7 (exportin 7)
- AKT3 (AKT serine/threonine kinase 3)
- PLA2G15 (phospholipase A2 group XV)
- AHCYL2 (adenosylhomocysteinase like 2)
- LAMP2 (lysosomal associated membrane protein 2)
- UBE4B (ubiquitination factor E4B)
- USP25 (ubiquitin specific peptidase 25)
- CDC27 (cell division cycle 27)
- ARL3 (ADP ribosylation factor like GTPase 3)
- HSPA4L (heat shock protein family A (Hsp70) member 4 like)
- GLYATL3 (glycine-N-acyltransferase like 3)
- MGAT4A (alpha-1,3-mannosyl-glycoprotein 4-beta-N-acetylglucosaminyltransferase A)
- SBNO1 (strawberry notch homolog 1)
- PTPN4 (protein tyrosine phosphatase non-receptor type 4)
- NFRKB (nuclear factor related to kappaB binding protein)
- DCLK1 (doublecortin like kinase 1)
- ASH1L (ASH1 like histone lysine methyltransferase)
- DCP1A (decapping mRNA 1A)
- SMAD7 (SMAD family member 7)
- TRMT9B (tRNA methyltransferase 9B (putative))
- CPEB2 (cytoplasmic polyadenylation element binding protein 2)
- IPO7 (importin 7)
- WEE1 (WEE1 G2 checkpoint kinase)
- RASGEF1B (RasGEF domain family member 1B)
- ARL2 (ADP ribosylation factor like GTPase 2)
- APLN (apelin)
- SLC6A11 (solute carrier family 6 member 11)
- KIF5C (kinesin family member 5C)
- ZNF622 (zinc finger protein 622)
- VEGFA (vascular endothelial growth factor A)
- CAPS2 (calcyphosine 2)
- DDX3X (DEAD-box helicase 3 X-linked)
- FAM89B (family with sequence similarity 89 member B)
- SLC12A2 (solute carrier family 12 member 2)
- ST6GALNAC5 (ST6 N-acetylgalactosaminide alpha-2,6-sialyltransferase 5)
- CYP26B1 (cytochrome P450 family 26 subfamily B member 1)
- PISD (phosphatidylserine decarboxylase)
- SALL1 (spalt like transcription factor 1)
- STK33 (serine/threonine kinase 33)
- STOX2 (storkhead box 2)
- RNF10 (ring finger protein 10)
- SREK1 (splicing regulatory glutamic acid and lysine rich protein 1)

Transcript models since retired from RefSeq, score 80 or more (288):
XM_014112608 XM_014112326 XM_014120357 XM_005628261 XM_848173 XM_537487 XM_005628262 XM_005634344 XM_014117728 XM_005624393 XM_005637087 XM_014112328 XM_005631824 XM_014106760 XM_005615913 XM_850778 XM_005616902 XM_845248 XM_005631914 XM_005639863 XM_014117758 XM_005631915 XM_005624394 XM_847417 XM_014110910
XM_014118001 XM_005631906 XM_014107261 XM_005638688 XM_005629792 XM_014116162 XM_014121080 XM_014111672 XM_014117768 XM_541005 XM_014119427 XM_005634273 XM_014117235 XM_005634343 XM_005638071 XM_005617587 XM_005630002 XM_005637867 XM_005633635 XM_014112763 XM_005634464 XM_014107259 XM_014114540 XM_014107718 XM_014114539
XM_005632519 XM_005626192 XM_003433309 XM_005633346 XM_005618278 XM_848443 XM_014108917 XM_005632736 XM_014120063 XM_005633847 XM_005629914 XM_543825 XM_005638026 XM_014107260 XM_005634939 XM_005630004 XM_014112604 XM_005636809 XM_014107129 XM_014108662 XM_014121426 XM_005639481 XM_005628258 XM_005638070 XM_014111761
XM_005640594 XM_014112320 XM_005629913 XM_014111671 XM_014114537 XM_014119612 XM_014107920 XM_005621177 XM_014112601 XM_542722 XM_014120561 XM_005630572 XM_005628259 XM_014113708 XM_005628451 XM_014115029 XM_005638069 XM_014120358 XM_014112323 XM_014116179 XM_005618816 XM_005624270 XM_014106573 XM_014111205 XM_005617396
XM_005615917 XM_005641187 XM_005641188 XM_005622595 XM_539446 XM_014110672 XM_014108918 XM_005627658 XM_848200 XM_014111645 XM_005633348 XM_005638678 XM_005623558 XM_005623884 XM_014112324 XM_014107258 XM_005639115 XM_014116240 XM_014120359 XM_014111670 XM_014115248 XM_014119640 XM_005615911 XM_014120062 XM_014115182
XM_014111562 XM_014117767 XM_005636478 XM_014121500 XM_005634272 XM_005631912 XM_005623820 XM_014121499 XM_005623882 XM_014108412 XM_014111668 XM_014111762 XM_014107923 XM_014116241 XM_014120355 XM_005624392 XM_014108408 XM_536048 XM_545359 XM_014112325 XM_005625638 XM_014119542 XM_546411 XM_014108431 XM_003432525
XM_005623202 XM_014112765 XM_014121081 XM_014108794 XM_546398 XM_014108916 XM_014108426 XM_014117237 XM_014116517 XM_014112764 XM_014115338 XM_005622125 XM_844699 XM_014120778 XM_014114541 XM_005619549 XM_014111763 XM_014111764 XM_005630088 XM_005615335 XM_014112602 XM_005638157 XM_005641698 XM_005615681 XM_005641357
XM_014118118 XM_005628260 XM_005622592 XM_014117761 XM_014110675 XM_014108786 XM_014117591 XM_005624950 XM_014112605 XM_014108915 XM_005618264 XM_014122111 XM_003433204 XM_014107737 XM_014107301 XM_014108790 XM_014108409 XM_005629339 XM_014115135 XM_549155 XM_014118253 XM_014107922 XM_005634742 XM_014110669 XM_003432101
XM_014112744 XM_014120356 XM_005630085 XM_014115336 XM_857278 XM_005615912 XM_547974 XM_005639480 XM_014111316 XM_014112606 XM_014112603 XM_544207 XM_546292 XM_014111406 XM_014109999 XM_014112327 XM_014108410 XM_531700 XM_005621412 XM_014121983 XM_005634274 XM_005637186 XM_014116518 XM_014111669 XM_014107719
XM_005615908 XM_005640148 XM_846955 XM_005638873 XM_014122617 XM_014112654 XM_014122616 XM_005624395 XM_014111852 XM_541303 XM_005634342 XM_005618244 XM_014121377 XM_005628263 XM_014113312 XM_014109365 XM_014115995 XM_005641189 XM_014107716 XM_014120360 XM_014116492 XM_014117234 XM_014115598 XM_014110631 XM_846280
XM_014117240 XM_014107715 XM_014107302 XM_547496 XM_014107717 XM_005615498 XM_005640990 XM_014111854 XM_005624269 XM_859534 XM_014110671 XM_014117236 XM_014108413 XM_005623821 XM_005636016 XM_014112266 XM_014118119 XM_014120361 XM_014112600 XM_014121681 XM_005620606 XM_014112322 XM_014115813 XM_005631149 XM_005636808
XM_014122293 XM_014117238 XM_014112788 XM_014112275 XM_005624145 XM_005636015 XM_541002 XM_005615653 XM_014111644 XM_014108914 XM_005618865 XM_014108411 XM_535985
